BL756 (CSNK2A2)
Homo sapiens, Harmonizome dataset NURSA Protein Complexes

Set type: protein complex
Association: protein-protein complex associations by identification of protein in complex recovered using IP-MS
Measurement: protein complex by immuno-precipitation followed by mass spectrometry

Genes (209):
ZBTB39 PUF60 XPO4 CCT8 CSNK2A1 BPTF CCT7 GTF3C5 HSPA9 DNAH5 HNRNPU RPL7A DEK ZMYND8 EEF1A1 DCD NAA35 HSP90AB1 PABPC4 GATAD2B LUC7L2 DCAF16 HNRNPM HSPA8 PRPF31
UBR5 F11R PCGF5 DSG1 H2AC7 RCOR1 H1-6 ANXA2 PCMT1 ZNF687 C1QC TCOF1 TUBB2A BACC1 HSPA2 TAF6 U2AF2 EPRS1 DDX17 PRDX1 HNRNPK KIF5A C4B EFTUD2 HNRNPH1
KIF5B CDK11B RNF2 TUBA3E EEF1A2 SMARCE1 SEPTIN2 CUL4A TUBB7P SEPTIN9 MAD1L1 TRIM21 LYZ HSPA5 TUBB6 SRRM1 PRPF6 PARP1 RUVBL2 RBM39 ELOA PRPF19 NAA30 HSPA1B RANGAP1
DDX39A PPIA FBRS H2BC10 UBTF ADNP RBBP7 MYH9 CNNM3 DDX21 LAS1L KARS1 HSPA4 DNAH6 GTF2I SLC41A3 TOE1 RBBP4 RPL8 NIBAN2 H4C1 KLC4 PBRM1 PDCD10 RUVBL1
VIM LMNA TOP2B EPS15 HSPA1L EEF1G TBC1D15 PCMTD1 RPS8 RBM15B UBA52 S100A9 S100A7 EIF4A2 HIRIP3 FLNA TOP2A ZNF679 PCBP2 TRIM28 SMARCC2 RING1 TAF8 TKT SMARCA4
RPS3 LARS1 U2AF1 MKI67 SAP30BP SFPQ DSP WRNIP1 BAZ1B ATRX ARFGEF3 ACTG2 EIF3J AP2B1 KIAA0319L KIF20A SERPINB4 CHD5 NOLC1 DAB2 YAF2 BCAS2 HSP90AA1 SEC16A TFE3
DDB1 RPL10A RIPK1 LUC7L3 DYNC1H1 HDAC1 ACTG1 TSPYL2 CDC23 MYH10 MTA2 CLASP2 TUBA1C PLOD3 ENO1 EIF3L FLACC1 CLTC NUCLEOLIN UBP1 SMARCA5 RIF1 EIF3A CSNK2A2 HSPB1
TUBA4A WDR12 AHNAK GPHN NUP153 TUBB RACGAP1 DAXX NAT10 DCAF7 BCOR NUMA1 MTREX CSNK2B CCAR2 DDX54 CHD4 DIDO1 PRKAR2A CD2AP ZMYM1 TARDBP SPACA7 TFCP2 EIF3F
BIRC6 ZNF318 ARK2N HSPA6 DDX41 DDX5 CSTF1 TUBB4B CDC5L
